IFIH1 (Homo sapiens): relations recorded in MSigDB transcription factor motif sets

IFIH1 has its expression controlled by ATP12A; CDX2; FOXF2; FOXO4; IRF8; SRY; STAT1; STAT2.